Organism: Homo sapiens
Source: Enrichr library Rare Diseases GeneRIF ARCHS4 Predictions
Set type: genes associated with a disease
Resource: https://www.ncbi.nlm.nih.gov/gene/about-generif

Genes (200):
ABCE1, AHCY, ANAPC1, ANLN, ARHGAP11A, ASPM, ATAD2, AURKB, BIRC5, BLM, BRCA1, BRCA2, BUB1, BUB1B, CAD, CCNA2, CCNB1, CCNB2, CCNF, CCT3, CCT4, CCT5, CCT6A, CCT7, CCT8,
CDC20, CDC25A, CDC25C, CDC45, CDC6, CDCA2, CDCA5, CDCA7, CDCA8, CENPU, CEP55, CHAF1A, CIP2A, CKAP2L, CKAP5, CLSPN, CNOT1, CSE1L, CTPS1, DARS2, DDX21, DEK, DEPDC1, DEPDC1B, DHFR,
DHX15, DHX9, DKC1, DSCC1, DTL, E2F1, ECT2, EIF3B, ESPL1, EXO1, FANCI, FBXO5, FEN1, FOXM1, G3BP1, GART, GINS1, GMPS, HASPIN, HEATR1, HELLS, HJURP, HNRNPA2B1, HNRNPC, HNRNPF,
HNRNPU, HSP90AB1, HSPA9, HSPD1, IARS1, ILF2, ILF3, INCENP, IPO5, KIF11, KIF14, KIF15, KIF20A, KIF20B, KIF22, KIF23, KIF2C, KIF4A, KIFC1, KNTC1, KPNA2, KPNB1, LIG1, LMNB1, LMNB2,
LRPPRC, MAD2L1, MASTL, MCM10, MCM2, MCM3, MCM4, MCM5, MCM7, MCM8, MELK, MKI67, MSH2, MTHFD1, MYBL2, NAA50, NASP, NCAPD2, NCAPD3, NCAPG, NCAPG2, NCAPH, NDC1, NEMP1, NOLC1,
NONO, NPM1, NSD2, NUF2, NUP153, NUP155, NUP188, NUP205, NUSAP1, ORC1, PA2G4, PAICS, PARP1, PCNA, PFAS, PKMYT1, PLK1, PLK4, POLA1, POLD1, POLE, POLQ, PRC1, PRKDC, RACGAP1,
RAD18, RAD51AP1, RAD54L, RAN, RCC1, RCC2, RFC3, RFWD3, RRM1, RRM2, RRP1B, RUMY4, SAE1, SERBP1, SF3B3, SHCBP1, SKA3, SMC1A, SMC2, SMC4, SPAG5, SRPK1, SRSF1, SSRP1, STIL,
STIP1, SUPT16H, SYNCRIP, TARS1, TCF19, TCOF1, TICRR, TIMELESS, TMPO, TOP2A, TOPBP1, TPX2, TSR1, TTF2, TTK, TUBB, TYMS, UNG, WDHD1, XPO1, XPO5, XPOT, XRCC5, XRCC6, ZWINT

Set: Bloom syndrome
